Organism: Rattus norvegicus
Source: miRDB v6.0
Method: targets predicted by MirTarget, scored from 50 to 100; a score above 80 is most likely real

Predicted targets, score 80 to 90 (116):
- Rap2c (RAP2C, member of RAS oncogene family)
- Bmpr2 (bone morphogenetic protein receptor type 2)
- Npat (nuclear protein, co-activator of histone transcription)
- Tph1 (tryptophan hydroxylase 1)
- Fibin (fin bud initiation factor homolog)
- Socs6 (suppressor of cytokine signaling 6)
- Rb1cc1 (RB1-inducible coiled-coil 1)
- Cnot6l (CCR4-NOT transcription complex, subunit 6-like)
- Fat2 (FAT atypical cadherin 2)
- Retreg2 (reticulophagy regulator family member 2)
- Bcl11b (BCL11 transcription factor B)
- Septin2 (septin 2)
- Etv1 (ETS variant transcription factor 1)
- Sh3bp2 (SH3-domain binding protein 2)
- Sema4b (semaphorin 4B)
- Tle4 (TLE family member 4, transcriptional corepressor)
- Pkia (cAMP-dependent protein kinase inhibitor alpha)
- Slc19a2 (solute carrier family 19 member 2)
- Sall3 (spalt-like transcription factor 3)
- Ndel1 (nudE neurodevelopment protein 1-like 1)
- Ahnak (AHNAK nucleoprotein)
- Ptpn21 (protein tyrosine phosphatase, non-receptor type 21)
- Vldlr (very low density lipoprotein receptor)
- Psd (pleckstrin and Sec7 domain containing)
- Scamp2 (secretory carrier membrane protein 2)
- Arhgef18 (Rho/Rac guanine nucleotide exchange factor 18)
- Tiam1 (TIAM Rac1 associated GEF 1)
- Mcm3 (minichromosome maintenance complex component 3)
- Arhgap1 (Rho GTPase activating protein 1)
- Limk1 (LIM domain kinase 1)
- Hs3st5 (heparan sulfate-glucosamine 3-sulfotransferase 5)
- Zfp707 (zinc finger protein 707)
- Zbtb44 (zinc finger and BTB domain containing 44)
- Ankib1 (ankyrin repeat and IBR domain containing 1)
- Klf9 (KLF transcription factor 9)
- Rab5b (RAB5B, member RAS oncogene family)
- Fam117b (family with sequence similarity 117, member B)
- Styx (serine/threonine/tyrosine interacting protein)
- Cald1 (caldesmon 1)
- Sox4 (SRY-box transcription factor 4)
- Gigyf1 (GRB10 interacting GYF protein 1)
- Cyp4a2 (cytochrome P450, family 4, subfamily a, polypeptide 2)
- Gramd1a (GRAM domain containing 1A)
- Arid4b (AT-rich interaction domain 4B)
- Cep120 (centrosomal protein 120)
- Cmpk1 (cytidine/uridine monophosphate kinase 1)
- Mapre3 (microtubule-associated protein, RP/EB family, member 3)
- Rgma (repulsive guidance molecule BMP co-receptor a)
- Rbl2 (RB transcriptional corepressor like 2)
- Mmp24 (matrix metallopeptidase 24)
- Pde3b (phosphodiesterase 3B)
- Cnot7 (CCR4-NOT transcription complex, subunit 7)
- Taok2 (TAO kinase 2)
- Mylip (myosin regulatory light chain interacting protein)
- Snx8 (sorting nexin 8)
- Tmem196 (transmembrane protein 196)
- Gpr63 (G protein-coupled receptor 63)
- Mospd2 (motile sperm domain containing 2)
- Phaf1 (phagophore assembly factor 1)
- Dusp2 (dual specificity phosphatase 2)
- Ssh2 (slingshot protein phosphatase 2)
- Nr2c2 (nuclear receptor subfamily 2, group C, member 2)
- Kpna2 (karyopherin subunit alpha 2)
- Oxr1 (oxidation resistance 1)
- Scn1a (sodium voltage-gated channel alpha subunit 1)
- Kif5a (kinesin family member 5A)
- Afg1l (AFG1 like ATPase)
- Gxylt1 (glucoside xylosyltransferase 1)
- Uxs1 (UDP-glucuronate decarboxylase 1)
- Rab33b (RAB33B, member RAS oncogene family)
- Lzic (leucine zipper and CTNNBIP1 domain containing)
- Oas1e (2'-5' oligoadenylate synthetase 1E)
- Ogfod2 (2-oxoglutarate and iron-dependent oxygenase domain containing 2)
- Cmtr2 (cap methyltransferase 2)
- Entpd7 (ectonucleoside triphosphate diphosphohydrolase 7)
- Jpt1 (Jupiter microtubule associated homolog 1)
- Pxk (PX domain containing serine/threonine kinase like)
- Ttc8 (tetratricopeptide repeat domain 8)
- Celsr2 (cadherin, EGF LAG seven-pass G-type receptor 2)
- Pgm2l1 (phosphoglucomutase 2-like 1)
- Ppp1r21 (protein phosphatase 1, regulatory subunit 21)
- Ntng1 (netrin G1)
- Pcsk5 (proprotein convertase subtilisin/kexin type 5)
- Snx10 (sorting nexin 10)
- Zfp367 (zinc finger protein 367)
- Arhgap35 (Rho GTPase activating protein 35)
- Zbtb4 (zinc finger and BTB domain containing 4)
- Sds (serine dehydratase)
- Sall1 (spalt-like transcription factor 1)
- Crot (carnitine O-octanoyltransferase)
- Atad2 (ATPase family, AAA domain containing 2)
- Erlec1 (endoplasmic reticulum lectin 1)
- Zfp512b (zinc finger protein 512B)
- St6galnac3 (ST6 N-acetylgalactosaminide alpha-2,6-sialyltransferase 3)
- Osr1 (odd-skipped related transcription factor 1)
- Drd1 (dopamine receptor D1)
- Map3k12 (mitogen activated protein kinase kinase kinase 12)
- Trappc14 (trafficking protein particle complex subunit 14)
- Nup35 (nucleoporin 35)
- Has2 (hyaluronan synthase 2)
- Sar1b (secretion associated, Ras related GTPase 1B)
- Rhoc (ras homolog family member C)
- Coil (coilin)
- Spns2 (SPNS lysolipid transporter 2, sphingosine-1-phosphate)
- Map3k2 (mitogen activated protein kinase kinase kinase 2)
- Tmcc3 (transmembrane and coiled-coil domain family 3)
- Mtf1 (metal-regulatory transcription factor 1)
- Efcab14 (EF-hand calcium binding domain 14)
- Vsx1 (visual system homeobox 1)
- Trpv6 (transient receptor potential cation channel, subfamily V, member 6)
- Cc2d1a (coiled-coil and C2 domain containing 1A)
- Mink1 (misshapen-like kinase 1)
- Tsg101 (tumor susceptibility 101)
- Gpr6 (G protein-coupled receptor 6)
- Sike1 (suppressor of IKBKE 1)
- Pdgfra (platelet derived growth factor receptor alpha)

Predicted targets, score 90 to 100 (83):
- Stk17b (serine/threonine kinase 17b)
- Rasl11b (RAS-like family 11 member B)
- Vangl1 (VANGL planar cell polarity protein 1)
- Npas2 (neuronal PAS domain protein 2)
- Nedd4l (NEDD4 like E3 ubiquitin protein ligase)
- Fbxo48 (F-box protein 48)
- Arhgap12 (Rho GTPase activating protein 12)
- Sqstm1 (sequestosome 1)
- Slc40a1 (solute carrier family 40 member 1)
- Marchf8 (membrane associated ring-CH-type finger 8)
- F3 (coagulation factor III, tissue factor)
- Gpr137c (G protein-coupled receptor 137C)
- Ccng2 (cyclin G2)
- Brms1l (BRMS1 like transcriptional repressor)
- Map3k8 (mitogen-activated protein kinase kinase kinase 8)
- Laptm4a (lysosomal protein transmembrane 4 alpha)
- Dync1li2 (dynein, cytoplasmic 1 light intermediate chain 2)
- Zfyve9 (zinc finger FYVE-type containing 9)
- Klf11 (KLF transcription factor 11)
- Chd5 (chromodomain helicase DNA binding protein 5)
- Slc24a2 (solute carrier family 24 member 2)
- Sfmbt1 (Scm-like with four mbt domains 1)
- Fyco1 (FYVE and coiled-coil domain autophagy adaptor 1)
- Rab22a (RAB22A, member RAS oncogene family)
- Ezh1 (enhancer of zeste 1 polycomb repressive complex 2 subunit)
- Ptpn4 (protein tyrosine phosphatase, non-receptor type 4)
- Zfyve26 (zinc finger FYVE-type containing 26)
- Prr15 (proline rich 15)
- Frmd6 (FERM domain containing 6)
- Prrg1 (proline rich and Gla domain 1)
- Rasd1 (ras related dexamethasone induced 1)
- Armc8 (armadillo repeat containing 8)
- Plekha3 (pleckstrin homology domain containing A3)
- Zfp9 (zinc finger protein 9)
- Epha4 (Eph receptor A4)
- Cd69 (Cd69 molecule)
- Sos1 (SOS Ras/Rac guanine nucleotide exchange factor 1)
- Retreg3 (reticulophagy regulator family member 3)
- Stx6 (syntaxin 6)
- Cep97 (centrosomal protein 97)
- Tmem127 (transmembrane protein 127)
- Pkd2 (polycystin 2, transient receptor potential cation channel)
- Acer2 (alkaline ceramidase 2)
- Fam221a (family with sequence similarity 221, member A)
- Slc6a5 (solute carrier family 6 member 5)
- Lpgat1 (lysophosphatidylglycerol acyltransferase 1)
- Txnip (thioredoxin interacting protein)
- Nagk (N-acetylglucosamine kinase)
- Lima1 (LIM domain and actin binding 1)
- Wdr37 (WD repeat domain 37)
- Dennd10 (DENN domain containing 10)
- Usp32 (ubiquitin specific peptidase 32)
- C1h6orf120 (similar to human chromosome 6 open reading frame 120)
- Ddhd1 (DDHD domain containing 1)
- Trip10 (thyroid hormone receptor interactor 10)
- Btg3 (BTG anti-proliferation factor 3)
- Clock (clock circadian regulator)
- Fcho2 (FCH and mu domain containing endocytic adaptor 2)
- Atg16l1 (autophagy related 16-like 1)
- Cercam (cerebral endothelial cell adhesion molecule)
- Neurog1 (neurogenin 1)
- Kif23 (kinesin family member 23)
- Nkiras1 (NFKB inhibitor interacting Ras-like 1)
- Xrn1 (5'-3' exoribonuclease 1)
- St6galnac6 (ST6 N-acetylgalactosaminide alpha-2,6-sialyltransferase 6)
- Map3k14 (mitogen-activated protein kinase kinase kinase 14)
- Caps2 (calcyphosine 2)
- Aak1 (AP2 associated kinase 1)
- Usp24 (ubiquitin specific peptidase 24)
- Pthlh (parathyroid hormone-like hormone)
- Zfp91 (zinc finger protein 91)
- Tnfrsf21 (TNF receptor superfamily member 21)
- Ldlrap1 (low density lipoprotein receptor adaptor protein 1)
- Gon4l (gon-4 like)
- Capn15 (calpain 15)
- Casp8 (caspase 8)
- Zfp148 (zinc finger protein 148)
- Usp3 (ubiquitin specific peptidase 3)
- Hbp1 (HMG-box transcription factor 1)
- Mastl (microtubule associated serine/threonine kinase-like)
- Fbxl5 (F-box and leucine-rich repeat protein 5)
- Uri1 (URI1, prefoldin-like chaperone)
- Topors (TOP1 binding arginine/serine rich protein, E3 ubiquitin ligase)

microRNA: rno-miR-17-5p
